# synapse pruning

Organism: Homo sapiens
Source: Harmonizome dataset GO Biological Process Annotations 2023
Set type: biological process
Association: gene-biological process associations from curated gene annotations
Measurement: association by literature curation

Genes (9):
- C1QA (complement C1q A chain)
- C1QB (complement C1q B chain)
- C1QC (complement C1q C chain)
- C3 (complement C3)
- CX3CL1 (C-X3-C motif chemokine ligand 1)
- CX3CR1 (C-X3-C motif chemokine receptor 1)
- DKK1 (dickkopf Wnt signaling pathway inhibitor 1)
- ITGAM (integrin subunit alpha M)
- TREM2 (triggering receptor expressed on myeloid cells 2)

Link: http://amigo.geneontology.org/amigo/term/GO_0098883
